Organism: Mus musculus
Source: Gene Ontology annotations
Aspect: biological process
Evidence codes: IBA biological aspect of ancestor; IEA electronic annotation; IMP mutant phenotype; ISO sequence orthology; ISS sequence or structural similarity

Genes annotated directly (4):
- Clu (clusterin): involved in, IEA; ISO
- Hspa8 (heat shock protein family A (Hsp70) member 8): involved in, ISS; ISO
- Lamp2 (lysosomal-associated membrane protein 2): acts upstream of or within, ISO | involved in, IMP PMID:27628032; IBA; IEA; ISO
- Zdhhc12 (zinc finger, DHHC domain containing 12): acts upstream of or within, ISO

GO term: protein targeting to lysosome involved in chaperone-mediated autophagy
The targeting of a protein to the lysosome process in which an input protein binds to a chaperone and subsequently to a lysosomal receptor.
Identifier: GO:0061740
Parent terms: is a protein targeting to lysosome; is a protein targeting to vacuole involved in autophagy; part of chaperone-mediated autophagy
